PCK1
Homo sapiens, miEAA, miRTarBase mature

microRNAs (33):
hsa-let-7f-2-3p hsa-miR-1185-1-3p hsa-miR-1185-2-3p hsa-miR-1277-5p hsa-miR-129-5p hsa-miR-1297 hsa-miR-190a-3p hsa-miR-26a-1-3p hsa-miR-26a-5p hsa-miR-26b-5p hsa-miR-3163 hsa-miR-330-3p hsa-miR-33b-5p hsa-miR-3650 hsa-miR-4465 hsa-miR-4482-3p hsa-miR-4789-3p hsa-miR-5011-5p hsa-miR-548a-3p hsa-miR-548aa hsa-miR-548ap-3p hsa-miR-548ar-3p hsa-miR-548az-3p hsa-miR-548e-3p hsa-miR-548f-3p
hsa-miR-548t-3p hsa-miR-5582-3p hsa-miR-5697 hsa-miR-627-3p hsa-miR-7151-5p hsa-miR-7159-3p hsa-miR-8064 hsa-miR-8485
